Gene set: multivesicular body assembly
Species: Homo sapiens
Database: Harmonizome dataset GO Biological Process Annotations 2023
Description: The aggregation, arrangement and bonding together of a set of components to form a multivesicular body, a type of late endosome in which regions of the limiting endosomal membrane invaginate to form internal vesicles; membrane proteins that enter the internal vesicles are sequestered from the cytoplasm. (Gene Ontology, GO_0036258)
Link: http://amigo.geneontology.org/amigo/term/GO_0036258
Set type: biological process
Association: gene-biological process associations from curated gene annotations
Measurement: association by literature curation

Genes (30):
- VPS37B (VPS37B subunit of ESCRT-I)
- STAM2 (signal transducing adaptor molecule 2)
- VTA1 (vesicle trafficking 1)
- HGS (hepatocyte growth factor-regulated tyrosine kinase substrate)
- SNF8 (SNF8 subunit of ESCRT-II)
- RAB11A (RAB11A, member RAS oncogene family)
- VPS25 (vacuolar protein sorting 25 homolog)
- CHMP4C (charged multivesicular body protein 4C)
- CHMP3 (charged multivesicular body protein 3)
- VPS37C (VPS37C subunit of ESCRT-I)
- CHMP2B (charged multivesicular body protein 2B)
- VPS4A (vacuolar protein sorting 4 homolog A)
- VPS28 (VPS28 subunit of ESCRT-I)
- VPS36 (vacuolar protein sorting 36 homolog)
- MVB12A (multivesicular body subunit 12A)
- IST1 (IST1 factor associated with ESCRT-III)
- STAM (signal transducing adaptor molecule)
- CHMP2A (charged multivesicular body protein 2A)
- CHMP7 (charged multivesicular body protein 7)
- PDCD6IP (programmed cell death 6 interacting protein)
- VPS37A (VPS37A subunit of ESCRT-I)
- CHMP1A (charged multivesicular body protein 1A)
- CHMP4A (charged multivesicular body protein 4A)
- CHMP1B (charged multivesicular body protein 1B)
- UBAP1 (ubiquitin associated protein 1)
- CHMP6 (charged multivesicular body protein 6)
- VPS4B (vacuolar protein sorting 4 homolog B)
- TSG101 (tumor susceptibility 101)
- VPS37D (VPS37D subunit of ESCRT-I)
- CHMP5 (charged multivesicular body protein 5)
